Organism: Rattus norvegicus
Source: Rat Genome Database disease ontology annotations
Evidence codes: ISO sequence orthology

Genes annotated directly (1):
- Dock3 (dedicator of cyto-kinesis 3): ISO from OMIM; ISO from ClinVar PMID:19344873

Disease: Neurodevelopmental Disorder with Impaired Intellectual Development, Hypotonia, and Ataxia
NEDIDHA is caused by homozygous or compound heterozygous mutation in the DOCK3 gene (603123) on chromosome 3p21. (OMIM)
Identifier: DOID:9002933
Synonyms: NEDIDHA
Parent terms: is a intellectual disability; is a Neurodevelopmental Disorders; is a Ataxia; is a Muscle Hypotonia
